Organism: Danio rerio
Source: Alliance of Genome Resources disease annotations
Evidence codes: IEA electronic annotation

Associated genes (1):
- pdcd6ip (programmed cell death 6 interacting protein): implicated via orthology, IEA based on PDCD6IP (Hsa)

Disease: primary autosomal recessive microcephaly 29
A primary autosomal recessive microcephaly that is characterized by small head circumference apparent at birth and associated with global developmental delay, impaired intellectual development, speech delay, and behavioral abnormalities and that has material basis in homozygous mutation in the PDCD6IP gene on chromosome 3p22.
Identifier: DOID:0051040
Synonyms: MCPH29
Parent terms: is a autosomal recessive primary microcephaly
